# GCN2-mediated signaling

Organism: Homo sapiens
Source: Gene Ontology annotations
Aspect: biological process
Evidence codes: IBA biological aspect of ancestor; IDA direct assay; IEA electronic annotation; IMP mutant phenotype; ISS sequence or structural similarity

A series of reactions in which a signal is passed on to downstream proteins within the cell via GCN2 (also known as EIF2AK4), an intracellular protein kinase that is activated by stress signals, such as amino acid starvation.

Genes annotated directly (4):
- EIF2AK4 (eukaryotic translation initiation factor 2 alpha kinase 4): involved in, IDA PMID:25329545; IMP PMID:26102367; IDA PMID:39947182; ISS
- GCN1 (GCN1 activator of EIF2AK4): involved in, ISS; IEA
- IMPACT (impact RWD domain protein): involved in, ISS; IBA; IEA
- MAP3K20 (mitogen-activated protein kinase kinase kinase 20): acts upstream of, IDA PMID:32610081

Identifier: GO:0140469
Synonyms: EIF2AK4-mediated signaling
Parent terms: is a integrated stress response signaling
